Organism: Homo sapiens
Source: miEAA, miRWalk Organs mature

microRNAs (1):
hsa-miR-9-5p

microRNA set: Secretory Vesicles
